Disease: primary ciliary dyskinesia 3
Species: Mus musculus
Database: Alliance of Genome Resources disease annotations
Description: A primary ciliary dyskinesia that is characterized by autosomal recessive inheritance with outer dynein arm defect, ciliary akinesia and variable occurence of situs inversus and has material basis in homozygous or compound heterozygous mutation in the DNAH5 gene on chromosome 5p15.
Identifier: DOID:0110599
Synonyms: CILD3; DNAH5-RELATED CONDITION; primary ciliary dyskinesia 3, with or without situs inversus
Parent terms: is a primary ciliary dyskinesia
Evidence codes: IEA electronic annotation; TAS traceable author statement

Associated genes (1):
- Dnah5 (dynein, axonemal, heavy chain 5): implicated, TAS (Dnah5<b2b1565Clo>); TAS (Dnah5<Tg1Htz>) PMID:11912187; TAS (Dnah5<hlb612>) PMID:18037990; 11 more | implicated via orthology, IEA based on DNAH5 (Hsa)
